hyperprolinemia type 2
Homo sapiens, GenCC gene-disease validity submissions

Identifier: MONDO:0009401

Genes (1):
- ALDH4A1 (aldehyde dehydrogenase 4 family member A1): limited (autosomal recessive, Ambry Genetics); definitive (autosomal recessive, ClinGen) PMID:4369405 PMID:8621661; strong (autosomal recessive, Labcorp Genetics (formerly Invitae)) PMID:956388 PMID:4369405; supportive (autosomal recessive, Orphanet) PMID:9700195; 2 more
